Organism: Danio rerio
Source: Gene Ontology annotations
Aspect: molecular function
Evidence codes: IEA electronic annotation; ISS sequence or structural similarity

Genes annotated directly (1):
- parp1 (poly (ADP-ribose) polymerase 1): enables, ISS; IEA

GO term: NAD+-protein-serine ADP-ribosyltransferase activity
Catalysis of the reaction: L-seryl-[protein] + NAD+ = H+ + nicotinamide + O-(ADP-D-ribosyl)-L-seryl-[protein].
Identifier: GO:0140805
Parent terms: is a NAD+-protein mono-ADP-ribosyltransferase activity
